microRNA set: pyruvate transmembrane transport (GO:1901475)
Species: Homo sapiens
Database: miEAA, GO Annotations indirect mature

microRNAs (43):
hsa-miR-1226-5p, hsa-miR-149-3p, hsa-miR-16-5p, hsa-miR-192-5p, hsa-miR-20a-3p, hsa-miR-2115-5p, hsa-miR-215-5p, hsa-miR-3074-5p, hsa-miR-3135a, hsa-miR-329-5p, hsa-miR-3616-3p, hsa-miR-3677-5p, hsa-miR-4274, hsa-miR-4423-3p, hsa-miR-4464, hsa-miR-4519, hsa-miR-4710, hsa-miR-4721, hsa-miR-4722-3p, hsa-miR-4728-5p, hsa-miR-4729, hsa-miR-4740-3p, hsa-miR-4748, hsa-miR-496, hsa-miR-506-5p,
hsa-miR-516a-3p, hsa-miR-516b-3p, hsa-miR-5693, hsa-miR-6727-3p, hsa-miR-6747-3p, hsa-miR-6783-5p, hsa-miR-6785-5p, hsa-miR-6804-5p, hsa-miR-6824-5p, hsa-miR-6825-5p, hsa-miR-6883-5p, hsa-miR-6886-5p, hsa-miR-7160-3p, hsa-miR-7162-5p, hsa-miR-759, hsa-miR-873-3p, hsa-miR-892c-5p, hsa-miR-98-5p
